Organism: Homo sapiens
Source: CellMarker 2.0
Tissue: Bronchiole
Condition: Systemic Sclerosis

Marker genes (1):
- MRC1 (mannose receptor C-type 1): experiment (PMID 30239835)

Cell type: M2 macrophage, Bronchiole, Systemic Sclerosis
Cell Ontology: CL:0000890
Papers: Bronchoalveolar lavage proteomic analysis in pulmonary fibrosis associated with systemic sclerosis: S100A6 and 14-3-3ε as potential biomarkers. Rheumatology (Oxford, England) 2019 (PMID 30239835)
